Organism: Macaca mulatta
Source: Gene Ontology annotations
Aspect: biological process
Evidence codes: IBA biological aspect of ancestor; IEA electronic annotation; ISS sequence or structural similarity

Genes annotated directly (3):
- MLLT11 (MLLT11 transcription factor 7 cofactor): involved in, ISS
- IFI6 (interferon alpha inducible protein 6): involved in, IBA; IEA
- BAX (BCL2 associated X, apoptosis regulator): involved in, ISS

Genes annotated directly: involved in, IBA (8):
- IFI27 (interferon alpha inducible protein 27)
- IFI27L1 (interferon alpha inducible protein 27 like 1)
- IFI27L2 (interferon alpha inducible protein 27 like 2)
- LGALS12 (galectin 12)
- LOC718576
- LOC718594 (caspase recruitment domain-containing protein 8)
- NLRP1 (NLR family pyrin domain containing 1)
- PYCARD (PYD and CARD domain containing)

Genes annotated directly: involved in, IEA (17):
LAPTM5, CUL1, CASP3, KLC1, DIABLO, HIP1R, NOL3, CASP4, CASP9, BBC3, CDKN1A, CASP6, CASP7, BAD, HTRA2, DDX3X, CUL2

Further genes annotated to more specific terms (89):
A0A1D5Q6Q1, AEN, APAF1, ARL6IP5, ATF2, ATF4, ATM, ATP2A1, ATP2A3, BAG6, BAK1, BCL2, BCL2A1, BCL2L1, BCL2L10, BCL2L11, BOK, BRSK2, CASP12, CASP2, CDIP1, CEBPB, CHAC1, CHEK2, CRIP1,
CYP1B1, DAB2IP, DDIT3, DDIT4, DDX5, DNAJC10, DYRK2, E2F1, EP300, EPHA2, ERN1, ERN2, ERO1A, FHIT, FNIP2, GSK3B, GSKIP, HIC1, HINT1, HIPK1, HIPK2, IER3, IFI16, IKBKE, ITPR1,
JMY, LOC114675515, LOC713572, MAP2K4, MAP3K5, MCL1, MOAP1, MYBBP1A, PDCD10, PDK1, PDK2, PHLDA3, PML, POU4F1, PPP1R13B, PRKDC, QRICH1, RNF186, RPS27L, RRP8, SELENOK, SFN, SIRT1, SNW1, STK11,
STK24, STK25, TMEM109, TMEM117, TNFRSF10B, TNFRSF1B, TOPORS, TP53, TP53BP2, TP63, TP73, TRIB3, UACA, ZNF622

GO term: intrinsic apoptotic signaling pathway
The series of molecular signals in which an intracellular signal is conveyed to trigger the apoptotic death of a cell. The pathway starts with reception of an intracellular signal (e.g. DNA damage, endoplasmic reticulum stress, oxidative stress etc.), and ends when the execution phase of apoptosis is triggered. The intrinsic apoptotic signaling pathway is crucially regulated by permeabilization of the mitochondrial outer membrane (MOMP).
Identifier: GO:0097193
Synonyms: intrinsic apoptotic pathway; intrinsic apoptotic signalling pathway; mitochondrial-mediated apoptotic pathway
Parent terms: is a intracellular signal transduction; is a apoptotic signaling pathway
Child terms with annotated genes: intrinsic apoptotic signaling pathway in response to osmotic stress (1); intrinsic apoptotic signaling pathway in response to DNA damage (48); intrinsic apoptotic signaling pathway in response to oxidative stress (12); intrinsic apoptotic signaling pathway in response to endoplasmic reticulum stress (29); intrinsic apoptotic signaling pathway by p53 class mediator (33); intrinsic apoptotic signaling pathway in response to hypoxia (1); intrinsic apoptotic signaling pathway in response to nitrosative stress (1)
